# NONMMUG020924

Organism: Mus musculus
Source: miEAA, NPInter mature

microRNAs (2):
mmu-miR-186-5p, mmu-miR-369-3p
